Disease: neurodegeneration with brain iron accumulation 5
Species: Caenorhabditis elegans
Database: Alliance of Genome Resources disease annotations
Description: A neurodegeneration with brain iron accumulation that has material basis in X-linked dominant inheritance of mutation in the WDR45 gene on chromosome Xp11.23.
Identifier: DOID:0110739
Synonyms: BETA-PROPELLER PROTEIN-ASSOCIATED NEURODEGENERATION; BPAN; NBIA5; SENDA; STATIC ENCEPHALOPATHY OF CHILDHOOD WITH NEURODEGENERATION IN ADULTHOOD
Parent terms: is a X-linked dominant disease; is a neurodegeneration with brain iron accumulation
Evidence codes: IEA electronic annotation

Associated genes (2):
- atg-18 (Autophagy-related protein 18): implicated via orthology, IEA based on ATG18 (Sce)
- epg-6 (Ectopic P granules protein 6): implicated via orthology, IEA based on WDR45 (Hsa), Wdr45 (Mmu)
